# N-Glycan antennae elongation

Organism: Homo sapiens
Source: Harmonizome dataset Reactome Pathways 2024
Set type: pathway
Association: protein-pathway associations from curated pathways
Measurement: association by literature curation

Genes (15):
- B4GALT1 (beta-1,4-galactosyltransferase 1)
- B4GALT2 (beta-1,4-galactosyltransferase 2)
- B4GALT3 (beta-1,4-galactosyltransferase 3)
- B4GALT4 (beta-1,4-galactosyltransferase 4)
- B4GALT5 (beta-1,4-galactosyltransferase 5)
- B4GALT6 (beta-1,4-galactosyltransferase 6)
- MGAT4A (alpha-1,3-mannosyl-glycoprotein 4-beta-N-acetylglucosaminyltransferase A)
- MGAT4B (alpha-1,3-mannosyl-glycoprotein 4-beta-N-acetylglucosaminyltransferase B)
- MGAT4C (MGAT4 family member C)
- MGAT5 (alpha-1,6-mannosylglycoprotein 6-beta-N-acetylglucosaminyltransferase)
- ST3GAL4 (ST3 beta-galactoside alpha-2,3-sialyltransferase 4)
- ST6GAL1 (ST6 beta-galactoside alpha-2,6-sialyltransferase 1)
- ST8SIA2 (ST8 alpha-N-acetyl-neuraminide alpha-2,8-sialyltransferase 2)
- ST8SIA3 (ST8 alpha-N-acetyl-neuraminide alpha-2,8-sialyltransferase 3)
- ST8SIA6 (ST8 alpha-N-acetyl-neuraminide alpha-2,8-sialyltransferase 6)

Link: https://reactome.org/PathwayBrowser/#/R-HSA-975577
